Organism: Drosophila melanogaster
Source: Alliance of Genome Resources curated wild-type expression

Genes expressed here (4):
- dar1 (dendritic arbor reduction 1): (embryonic stage 13, immunohistochemistry) PMID:21368042
- elav (embryonic lethal abnormal vision): (adult stage, in situ reporter) PMID:19799768
- ppk (pickpocket): (adult stage, in situ reporter) PMID:19799768
- smid (smallminded): (adult stage, in situ reporter) PMID:19799768

Further genes annotated to more specific terms (1):
Gr66a

Structure: abdominal dorsal multidendritic neuron ddaD
Larval ddaD neuron with its soma in an abdominal segment. It develops from a common precursor with the abdominal desC neuron (Veling et al., 2019). It has strong outputs to the Jaam2 and Jaam3 neurons (Heckscher et al., 2015), as well as A27j and A02b (Schneider-Mizell et al., 2016). It is remodeled into the adult ddaD neuron during metamorphosis (Shimono et al., 2009).
Identifier: FBbt:00002410
Parent terms: is a larval dorsal multidendritic neuron ddaD; is a abdominal dorsal multidendritic neuron
Child terms with annotated genes: abdominal 5 dorsal multidendritic neuron ddaD (1); abdominal 6 dorsal multidendritic neuron ddaD (1)
